# hsa-miR-212-3p

Organism: Homo sapiens
Source: DIANA-TarBase v9

Targets supported by Chimeric fragments (3):
- FEM1B (fem-1 homolog B)
- MEX3C (mex-3 RNA binding family member C)
- ZNF451 (zinc finger protein 451)

Targets supported by Chimeric fragments, HITS-CLIP (3):
- RBM12B (RNA binding motif protein 12B)
- TNRC6C (trinucleotide repeat containing adaptor 6C)
- USP38 (ubiquitin specific peptidase 38)

Targets supported by Chimeric fragments, HITS-CLIP, Microarrays (1):
PTBP2

Targets supported by HITS-CLIP (909):
DNAAF9 ANKRD40 ENSG00000272741 DENND4C NUP98 UBE3B PCNA PDZRN4 TIMM9 RALGAPB BMERB1 DHX33 TSC22D3 PI4KB PSME4 ENSG00000285218 BIRC6 ARID5B ZNF106 WASHC5 ZDHHC9 SMG6 MKRN1 MAP3K9 CNIH1
MTHFSD PTPRK HIF1AN CDK19 UBE2I EXT2 KDM2A NUP188 PI4KA STX17 PRMT9 NCOR1 MDM4 GAD1 LDAF1 ZFHX3 ANKHD1-EIF4EBP3 CLCN5 SENP2 LZTS3 FAM199X SMG1 ATG4D SOX5 RLF
UTP3 KDM4C SLC8A2 CMIP EIF4A2 SLC16A13 RNF24 MIDEAS UBE2N ARFGAP2 DPM2 CHD8 MLST8 ZEB2 UBE2B RELCH H2BC18 SLMAP TRIM2 ARHGAP32 OGFRL1 NKIRAS1 STUB1 RPS6KA3 AMOT
VMP1 DGKE PTAR1 ENSG00000272772 NOTCH2 LYST ACIN1 NBN PELI1 PTTG1 ADAM9 AMN1 RAD51C LMNB1 CMAS PEA15 NOP58 VDAC2 TRIB1 CCDC117 PTPRR ID1 ZFYVE16 WIF1 ANKRD17
SLAIN2 PHF11 SLC7A8 CALU SLC5A3 RBM14 DDX18 VDAC3 PNRC2 ACAD11 POU3F3 OPA1 FBN1 HNRNPM SPCS3 NNT ATP7A TMED8 CAMSAP2 DCUN1D4 DDIT4L ABL2 USP9X FMR1 GEMIN2
FKBP1A PGM3 TAOK1 COP1 RB1CC1 GATA2 CCDC125 UBXN4 ZNF652 THBS1 MAGI1 PCDH11Y MAGT1 KCNJ2 UBE2F ASF1A IDE MAPDA CUL4A REV3L UBR3 CBX1 BCL2L2 PIK3CA SAP30L
FLT1 FBXO21 PRKDC MPRIP UVRAG ZNF585B SFMBT1 TRIM16 PNN MRPL52 ANKRD33B CCDC91 PTPN9 ARHGEF10 STAG1 ANKRD36 FBXW11 GNB1 TUG1 SLC35B1 TNR MEGF10 ELF2 FMN1 KLHL24
SUPT6H PREPL ENSG00000259522 TENM2 ITGAV PTGR1 BBX RMDN3 DYNLL2 COQ6 DUSP14 MARS1 RUBCNL VPS13A NRIP1 NR2C2 CNOT2 UBA2 MEF2A TMED5 CKAP5 PSMD12 RAB28 YIPF4 ARHGEF12
ZNF516 ARHGAP1 RTF1 HUWE1 COL4A1 MRPL33 MAST4 SLC38A2 ADCY6 KIF5B MAPK8 GSK3A AMIGO2 NR4A3 STXBP5 FRY UBE2E2 TIMMDC1 SERPINE1 DNAJC13 PIAS2 SAMD4A RGS14 AK3 TMTC3
PITPNM3 CLVS2 IARS2 NAA25 TNKS VPS13C AHCTF1 PANX1 LGR4 CCDC71L SCG3 INTS6 DCP2 RUNDC1 PRPS2 TUT7 HNRNPL FOXA1 ENSG00000213204 SNX14 DORIP1 ARAP2 SLC25A3 STXBP5L STYX
OGT NLN TMEM248 TLN1 PSMB7 ABCB10 PGRMC1 KPNB1 PATZ1 SLCO1A2 DMXL1 MAP2 LTN1 GNB4 MFF PPP2R5A PRKD3 ZNF281 DHTKD1 SUPT4H1 MMP16 ENSG00000265303 DKK1 HEXB TLN2
EPS8 SGCB USP34 ARHGAP11A-SCG5 PHF3 IP6K1 RAPGEF2 WDR26 SCAMP1 IFITM1 TMCC1 SF3B3 MAPRE1 KTN1 APPL1 TBC1D15 HNRNPH2 PLS3 ZBED1 LARP4 MEF2D DGKH CRTC1 LIFR GMFB
PDE7A TSPAN6 LUC7L3 LLPH NR2F2 MGST3 ARMC9 TRAPPC8 NCAM2 SEPHS1 SDCBP MAST3 HAS2 SON TNPO1 KCNF1 OGDH CHCHD7 ARID1A CASC3 PALM2AKAP2 HS2ST1 TBC1D9 PRRT2 UBE2G1
LEMD3 MLLT6 SPIN1 ENSG00000266086 POM121C AKAP6 TMEM33 ESYT1 ENSG00000285791 PLEKHM2 PRKCA SLC7A1 SPPL3 DSP IBTK FUBP3 CHMP3 ADCY3 E2F5 GOPC ANKHD1 VSTM2L GATB ADNP PCLO
ZYG11B ENSG00000255639 DROSHA BCL2L11 ATP5F1D HNRNPK BTAF1 NOAZFP TSLIG3B UQCRFS1 FAM219A AMD1 KDM5A MEGF9 TMX2-CTNND1 SKP2 VEZF1 WDR91 NHP2 SH3PXD2A ENSG00000288841 TSC22D2 ASCC3 SLC25A36 EDN1
NCDN PTPN12 ARF1 CCPG1 PDE7B RC3H2 NOL6 B3GAT3 KYAT1 MRPL20 CLSTN2 AAK1 BRD2 MAPK1 CCNY KANK1 FAM120C ATP2C1 GABRB2 RGS7BP BCAT1 DPY19L1 CFAP206 EGR1 GNPTAB
PYGB IER3IP1 HYOU1 PDS5B PPM1L HMGCS1 ENSG00000281938 ENSG00000256206 USP9Y UBP1 ENSG00000251537 ADAMTS9 ZNF778 SECISBP2L PEDS1-UBE2V1 RFX3 QTMAN PPP6R2 FAT3 TSPAN7 DENND4B MAPT ZBTB34 ITPR1 ZCCHC3
MTMR7 PALLD IGHMBP2 TMEM181 ELP1 VPS4B RTCA PRRC2B EML4 HACL2 PABPC4 MEX3B MFN1 SLC35F2 ELMO1 SH3KBP1 DYNC1LI2 MTCL2 SERTAD4 WDR33 WNK1 PRP4K ARID4B E2F3 RSF1
IGF1R CDC25B PBDC1 MINDY3 ACOT8 SEMA6D MED20 LIMS1 SOX11 UNC79 MSH3 SS18 SOX3 YWHAG SYPL1 GEMIN5 GOLGB1 MMGT1 HAPLN4 RAP1GDS1 BCLAF1 PTPRF PPRC1 AHCYL1 DTNA
SSX2IP SCG2 GUCY1B1 PAIP2 UBA1 ECI2 RTN3 DHX35 TOX4 NUP153 HERC1 GRIA4 MYO10 HIRA PNRC1 NACC2 ENSG00000283563 FEM1C MANEA PFN2 SANBR DAAM1 ACVR1C C19orf12 CTNND1
FBXO45 ANAPC7 ZNF121 EPN2 TLCD3A TMEM192 PCM1 KLHDC10 AKAP11 ZMYM4 MBNL1 MSL2 C3 TMEM59 SIAH2 PTPA ARMC1 TBC1D8B AGO2 TMX1 CADPS DOCK4 SLC25A28 ARHGAP35 AKAP9
GOLM1 NUP107 EFR3A ARSG KMT2D ENTPD7 KIF4A ARFGEF1 DST PAM CNR1 SMAD7 LRRFIP2 DNMT3A KIAA0232 PXN SMAD2 OGA KIAA0930 MYO9A TARS2 NUP133 KMT2C SLC46A3 PCDH9
OTUD7B KMT2A BABAM2 SETD5 CLTC TMEM87A ENSG00000288721 EPRS1 PRKAG2 ACTR2 AGAP3 NFS1 CNOT10 NFAT5 AP3S2 DICER1 SPINDOC SV2A NUP54 ENSG00000285827 SORT1 WIPI2 SEMA4G CEP350 ADAR
SLC39A9 MAGI3 DENND5A AFF4 GNPAT MTHFD1 IPO7 MLEC MSANTD3-TMEFF1 ENSG00000258677 ANKS1A SERP2 BRWD3 TENM1 NDUFA9 IRAG1 ZZZ3 BCR FBXO3 SERP1 SPTBN1 ELOVL4 NUAK2 SREBF1 YIPF6
SMNDC1 CPSF6 KCNJ4 TBC1D23 NELFCD RAD54L2 SLC35F1 IGFBP4 TADA2B SRSF1 FBXL20 MEX3A RABEP1 SAE1 ZIC4 SLC2A1 LARP1 CACNA1A DARS2 WDR37 NLK ZFC3H1 BACH2 ERCC1 TRPM7
LAMP2 DNAJC10 DNMT1 NFYA ZNF385D CKAP2 ZMYND8 DDR1 INHBB SYNE2 REV1 PCDH19 TRIB2 FIGNL1 BCAS3 TARDBP KIF1B USPL1 B4GALT6 TTC39C SRSF8 GRM3 MTF2 AP1G1 PLEKHA2
CPM USP22 ARX TULP4 PTPN4 GCN1 ATRX NADK2 SPAG16 ARPIN-AP3S2 DDX3Y RAP2B MARCHF5 WDR73 TMEM108 STAU2 CYBB GARS1 NSMAF LONRF1 ZFR CCNT2 UBQLN1 IQGAP1 SPRY1
TIMP2 SLC16A4 SAP18 SLC6A17 GABRB3 ADGRV1 EPG5 SPTAN1 ADHFE1 MAPK3 PAPOLA NECTIN3 MYO5A CMTM4 CPT2 NAB1 COIL TAOK3 UBR1 CDC42BPA SPRYD4 CD2AP PNPO LRRN3 STRN
TLCD5 ZNF24 ITGA2 HOMER1 TSPAN14 LNPEP PSME3 TRIO MTCH2 ENSG00000250349 ENSG00000288681 GPR37 ZFHX4 ARNT PTCH2 MFGE8 RAB35 CORO1C PDS5A BMP2K HECTD1 ARL5B ERBB4 GABARAPL2 DNM1
CLIC4 GPRC5B KALRN ENSG00000285897 HSPA12A APMAP FBXO28 B3GALNT2 USP53 POLRMT CHSY1 FAM13B DCUN1D5 ATF2 MAP3K1 ANKRD52 CEP78 MFSD8 MAPK4 NEMF PPM1G SDC2 UBE2Z CBLL1 MIA3
RALY NBEAL1 EHBP1 GREB1 FKBP3 CTSO SENP5 USP15 UBE2R2 MED14 IARS1 KIF2A KCNK12 ZC2HC1A BACE1 DOCK1 MAP3K3 LIN54 P4HTM LRCH2 OSBPL8 AASDH PKP4 ABCG2 RAB6A
SLC25A33 MAPKAPK2 MAT2A FRS2 MLF2 CPEB2 STX12 MAN2A1 AP2M1 ILF2 LPAR1 PRDM10 ZNF362 DDR2 FIG4 GABPB2 CALCOCO1 SIRT1 DBN1 MAPK6 STAU1 MTMR9 PITHD1 NDRG3 COL8A1
ACSL6 RSRP1 NFX1 IPO11 CRACD ANKRD44 KCMF1 ZCWPW2 SYNCRIP TSPYL5 ANGPTL1 MON2 ATP2B4 ERC2 TM4SF19-DYNLT2B IER5L DOT1L ECPAS ALCAM TMEFF1 ATRAID SLITRK2 PAN3 CPLX2 ARPC5L
CDK20 PRRC2C PDCD11 KBTBD11-OT1 PUM2 RBM27 TMTC2 RPN1 MAT2B CELSR2 PHTF2 EIF3F ASXL2 WDCP TRIP12 RIF1 PPP1CB TUT4 HMGA2 CELF2 MYO6 CFL2 DDX6 R3HDM1 HBEGF
DCBLD2 NDUFB10 MSH2 ZBTB26 PAPOLG SCIN SAR1B KCNT2 MLLT3 PCCB MMS19 RNF227 RLIM PRR11 AP5M1 KMT2E GRIA2 PLXND1 STRAP B4GALT5 DYNC1H1 SQLE CNTNAP4 POLR2B SCN2A
SGMS2 TMEM245 NPHP3-ACAD11 FSTL4 ADAM23 ZKSCAN1 PSD3 DIP2B SKP1 USO1 MFSD6 SRSF10 PURB SSR3 UBR5 ANKRD50 IRS1 ADAM22 PSMA1 CDC42EP1 MDN1 ATG10 SYBU DENND1B GOLGA4
LMLN PEX5L NUFIP2 CPAP FNDC3A CTPS2 ARMCX1 KDM5C SNED1

Targets supported by HITS-CLIP, Microarrays (30):
ARHGAP11A, CDK17, CENPL, CSRNP3, DENND5B, DYNLT2B, EDEM3, FBXW5, FILIP1, FNIP1, FREM2, FSD1L, G2E3, HCFC2, KDM5B, LRIG3, MICU3, MIPEP, NRXN3, PANK1, PPIP5K2, REXO5, RUNX1T1, SCYL2, SENP7,
STRN3, TIPARP, TOP2A, VLDLR, ZBTB18

Targets supported by HITS-CLIP, Microarrays, PAR-CLIP (1):
ETNK1

Targets supported by HITS-CLIP, PAR-CLIP (37):
- ACVR2B (activin A receptor type 2B)
- ANGEL2 (angel homolog 2)
- ASH1L (ASH1 like histone lysine methyltransferase)
- ATF7IP (activating transcription factor 7 interacting protein)
- ATXN1 (ataxin 1)
- C22orf39 (chromosome 22 open reading frame 39)
- CELF1 (CUGBP Elav-like family member 1)
- CLIC1 (CLIC family member 1)
- CNOT6 (CCR4-NOT transcription complex subunit 6)
- CSDE1 (cold shock domain containing E1)
- DAG1 (dystroglycan 1)
- DAZAP2 (DAZ associated protein 2)
- DCUN1D3 (defective in cullin neddylation 1 domain containing 3)
- DDIT4 (DNA damage inducible transcript 4)
- DNAJA2 (DnaJ heat shock protein family (Hsp40) member A2)
- DYRK2 (dual specificity tyrosine phosphorylation regulated kinase 2)
- EP300 (EP300 lysine acetyltransferase)
- FBXO11 (F-box protein 11)
- GDE1 (glycerophosphodiester phosphodiesterase 1)
- MMADHC (metabolism of cobalamin associated D)
- MYCBP2 (MYC binding protein 2)
- NAA50 (N-alpha-acetyltransferase 50, NatE catalytic subunit)
- NET1 (neuroepithelial cell transforming 1)
- OBI1 (ORC ubiquitin ligase 1)
- PPP1CC (protein phosphatase 1 catalytic subunit gamma)
- PSMA2 (proteasome 20S subunit alpha 2)
- RNF19A (ring finger protein 19A, RBR E3 ubiquitin protein ligase)
- RPL13A (ribosomal protein L13a)
- RTL6 (retrotransposon Gag like 6)
- SMC1A (structural maintenance of chromosomes 1A)
- SOX4 (SRY-box transcription factor 4)
- TAF15 (TATA-box binding protein associated factor 15)
- UBA6 (ubiquitin like modifier activating enzyme 6)
- UBN2 (ubinuclein 2)
- WIPF2 (WAS/WASL interacting protein family member 2)
- XPOT (exportin for tRNA)
- ZNF207 (zinc finger protein 207)

Targets supported by HITS-CLIP, qCLASH (1):
- RASA1 (RAS p21 protein activator 1)

Targets supported by Luciferase Reporter Assay (1):
- SERPINA1 (serpin family A member 1)

Targets supported by Luciferase Reporter Assay, Microarrays, Other, Western Blot (1):
- MECP2 (methyl-CpG binding protein 2)

Targets supported by Luciferase Reporter Assay, Western Blot, qPCR (2):
- PTCH1 (patched 1)
- RB1 (RB transcriptional corepressor 1)

Targets supported by Microarrays (477):
C11orf65, NUDT16L1, LIN7B, PIF1, RP2, RCOR3, PLGLB2, SPATA4, SATB1, ZC3H6, SCLT1, GIN1, H2AC6, CRELD1, HMCN1, MYL5, AURKA, WDR19, FBXO43, RFX7, OVGP1, FOXP2, KCNA5, KBTBD3, RUNX1,
GORAB, FAM228A, RTKN2, DEPDC1, IFT56, H3C6, DEPDC1B, LRRC46, INTU, ADCK5, C17orf75, COXFA4L3, KIF18A, EML5, RSPH4A, BIN2, SURF2, APOLD1, SPATA17, PPIL4, CPLANE1, SPATA7, HDAC4, ZFAND2B, ROBO2,
SGO2, OSCP1, THUMPD2, ARHGAP5, SMIM19, CCDC148, ANLN, CCDC171, ZNF235, THAP1, ZNF184, HMMR, CDCA3, KIF14, LIAT1, MTUS1, MYLK4, ABITRAM, DRC2, WDPCP, SEMA3A, H2BC1, JCAD, THBS3, LARP1B,
MTRES1, NDST4, NIPAL2, EPHA7, TMEM128, TAF1A, ZNF687-AS1, PRDM5, SESN1, H2BC17, IL5, GRHL3, BICRAL, HOXC6, POPDC1, TUBGCP3, TRMT10A, ADIPOQ, RAB40A, ABRAXAS1, SAXO2, SNHG32, CAMK2B, ZNF382, LBR,
MCM6, PLCL1, AP1AR, FBXL15, TIGD4, CFAP210, TTK, EYA1, KLF12, CDKN3, NCEH1, NUDT12, TNFSF4, USP44, H2BC9, MTTP, SPEM2, ODAD4, LRP5L, ZNF17, MGAM, CCNG2, SOCS5, HEPACAM2, RSPH1,
ZNF354B, FRMD6, NDC80, HJURP, FAM221B, KMT5B, LRRC66, KCNN2, WDHD1, MRC1, CHEK2, ZSWIM5, ASXL3, NCOA2, MBIP, TNNC1, ARHGAP12, TEX46, CEP126, USE1, TRPC1, MORC3, KAT2B, RPGRIP1L, OXGR1,
TBX18, IQUB, PLK1, KICS2, BANP, EFCAB5, TSNAXIP1, COG5, ST7L, NWD2, KRCC1, LCA5, GLRB, FCRLB, LCORL, ZMYM5, TUBE1, SYNGR3, HOXB6, BCLAF3, ZNF879, MAF, DNM3, TOGARAM1, C1orf162,
MTPN, ZNF555, ID3, BRINP3, PRSS27, ZNHIT2, ANAPC10, RAB30, UBE2V2, ZNF521, ZBTB1, ZFP2, CLTRN, H4C8, TET2, MADCAM1, FOXD3, ZNF280C, PLPP7, NRG2, CENPF, ZNF423, ZNF222, NHLRC2, XRN1,
NR3C2, IRF2BPL, CCDC146, CYP39A1, BBOF1, COL21A1, KIFC2, ZNF485, CFAP418, CYP1A1, TIGD6, C6orf52, HOXA1, ANXA2R, KBTBD4, TMEM255A, HSD17B6, CARNMT1, RBM4B, LHPP, ATL2, PPP5D1P, HOXA3, CDC37L1, ZNF566,
PRKN, ULK4, WNT5A, CCNYL1, MVP, KCNJ5-AS1, CFAP44, HOXC4, EXOC3-AS1, AK9, TMEM87B, SGMS1, C22orf23, IMMP1L, GDPD3, TIMP4, ZNF547, RUNDC3B, ZNF536, DRC3, CDKN2AIP, H2BC4, STK31, ZNF441, SAXO6,
GNMT, PITX2, THAP2, GPR137C, CFAP300, NFIA, CNPY1, SETBP1, CDCA2, U2AF1L4, TMEFF2, MEIS1, HLF, TTC29, NCKAP5, SLC25A18, ZNF205, ZNF23, RASSF9, ENPEP, POU3F2, CEP63, TIAM2, ETAA1, IFT70A,
HSF2, HERC4, DSN1, VSNL1, TBC1D19, SLITRK5, EFCAB7, ZBTB6, VAV3, CNR2, CDH12, CACNA2D3, MDH1B, ANKRD34A, SLCO5A1, TRIP11, TCF24, DLGAP5, LDHAL6B, TMEM169, FKBP7, FSIP1, ASPM, CDC27, DNAI7,
KLHL32, ZNF225, BKGD, TUBG2, ZNF624, RAB33A, DNAI3, DENND4A, TBL1XR1, CLHC1, BOLA2, ACTR3B, ZNF670, SVBP, FAM110A, VPS9D1, CKAP2L, ATAD2B, LINC02724, KDM6A, DRC10, THAP9, SLFN5, RRH, DOP1A,
DPYS, SLC1A2, RFX6, ZNF132, SIM1, ESRRG, MAP4K5, ZNF230, ZNF658, DACH1, POMZP3, EGR2, RNF183, FANCF, GSAP, ZNF223, EGR3, RSPH3, TMEM17, ZNF850, BMAL1, SIRT4, C2orf15, RBP5, PIWIL4,
FGF9, CXXC4, PLIN1, GDF9, LACC1, MAP7D2, VXN, SYTL2, PM20D2, ZNF644, IFT70B, C1orf226, COPZ2, ZNF471, CYP27B1, PIK3R3, UBALD2, FLACC1, HSPBAP1, ROGDI, HEMK2, STON1, SMIM43, H1-4, GHR,
MANSC1, TMEM170B, KIF6, WDR93, THAP10, KCNQ5, GCM2, CDNF, KIF20A, LHX8, SLC25A21, PXT1, ZNF233, FPGT, SCAND3, SOWAHA, NR1H3, PRC1, ZBTB41, SPEF1, CENPE, CFAP43, ALG14, ARMC2, MRNIP-DT,
FZD10, PIBF1, EPHA6, CYS1, IQCH, NTN4, ZNF654, FMN2, CFAP263, METRN, DNAL4, COMTD1, ISL2, MME, ZBTB2, ERICH5, WDR47, PIERCE2, C9orf43, CDKN1B, MEIG1, ADAMTS6, ETFDH, CBLB, COX8C,
BICD1, DNAAF6, DNAI4, ZNF596, CPO, FLT3, EMX2, CDC25C, EPM2A, RNF148, KCTD3, ZNF891, ZFP37, POPDC2, SPATA18, STK11IP, SBF2, SCG5, ARID4A, CLEC4A, MKX, DPY19L2, FIGN, GRAMD1C, IQCE,
ODAD3, CENPA, SLC38A6, ANKRD26, SNX16, RIBC1, EMC9, OLIG1, PLCB4, GPSM2, CHCT1, LEAP2, BBS4, IFT88, ZNF2, FAM228B, FAM13C, ZMYM6, ZNF217, UIMC1, MATCAP2, SDCCAG8, ETV2, CATSPER3, ARL13B,
DYNLRB2, MPP7

Targets supported by Microarrays, PAR-CLIP (3):
- ID2 (inhibitor of DNA binding 2)
- LCOR (ligand dependent nuclear receptor corepressor)
- FOS (Fos proto-oncogene, AP-1 transcription factor subunit)

Targets supported by Microarrays, Western Blot, qPCR (1):
- CCNB1 (cyclin B1)

Targets supported by PAR-CLIP (75):
ALDH7A1, ARHGEF17, ASNSD1, BACH1, BLOC1S6, BRWD1, C12orf76, CALCOCO2, CAND1, CD38, CEMIP2, CEP135, CPEB4, CRYZ, CTBP1, CXXC1, DELE1, DLX1, DUSP16, ENO1, ERBIN, EXTL2, FCGR2A, FXR1, GRB2,
GRPEL2, IFNGR2, IPO9, ITSN1, JADE2, JPT1, KCNS1, LRRC14, MIS12, MLLT10, MTMR12, NR1D2, NUB1, NUCKS1, PHLPP2, PIGV, PIK3R5, PNKD, PPP4C, PROSER1, PSAT1, RBM26, RHBDF1, RPL28, RPTOR,
RRS1, RTN4, SACS, SEC61A1, SIX4, SLC25A31, SMURF1, SQOR, TDG, TJAP1, TMEM268, TOMM34, TRA2B, TRERF1, TTC39A, TUBGCP2, UPF2, YAP1, YWHAZ, ZBTB20, ZFP91, ZNF260, ZNF699, ZSWIM3, ZSWIM6

Targets supported by Western Blot, qPCR (1):
CCNA2

Targets supported by qCLASH (1):
- FOSL2 (FOS like 2, AP-1 transcription factor subunit)
